Bromoethane
Homo sapiens, DSigDB

Evidence: ChEMBL activity

Targets (1):
- TOP1 (DNA topoisomerase I)
